GO term: NatB complex
Species: Canis lupus familiaris
Database: Gene Ontology annotations
Description: A conserved complex that catalyzes the transfer of an acetyl group to the N-terminal residue of a protein acceptor molecule that has a Met-Glu, Met-Asp, Met-Asn, or Met-Met N-terminus. In Saccharomyces the complex includes Nat3p and Mdm20p.
Identifier: GO:0031416
Synonyms: N-terminal acetyltransferase B complex
Parent terms: is a N-terminal protein acetyltransferase complex
Aspect: cellular component
Evidence codes: IBA biological aspect of ancestor; IEA electronic annotation

Genes annotated directly (3):
- NAA20 (N-alpha-acetyltransferase 20, NatB catalytic subunit): part of, IBA; IEA
- A0A8I3NIK5: part of, IBA; IEA
- NAA25 (N-alpha-acetyltransferase 25, NatB auxiliary subunit): part of, IEA
